Organism: Gallus gallus
Source: Gene Ontology annotations
Aspect: molecular function
Evidence codes: IEA electronic annotation

Genes annotated directly (2):
- ABCC8 (ATP binding cassette subfamily C member 8): enables, IEA
- ABCC9 (ATP binding cassette subfamily C member 9): enables, IEA

GO term: sulfonylurea receptor activity
Combining with sulfonylurea, and transmitting the signal from one side of the membrane to the other to initiate a change in cell activity.
Identifier: GO:0008281
Synonyms: sulphonylurea receptor activity
Parent terms: is a transmembrane signaling receptor activity
